Organism: Homo sapiens
Source: DisGeNET, curated associations
Class: Disease or Syndrome

Associated genes (7):
- IFNG (interferon gamma): score 0.90; CTD, GENOMICS_ENGLAND; 1 papers
- TERT (telomerase reverse transcriptase): score 0.79; CTD, GENOMICS_ENGLAND, UNIPROT; 6 papers
- NBN (nibrin): score 0.62; CTD, GENOMICS_ENGLAND; 3 papers
- SBDS (SBDS ribosome maturation factor): score 0.42; CTD; 0 papers
- PRF1 (perforin 1): score 0.40; CTD; 0 papers
- CSF3 (colony stimulating factor 3): score 0.37; CTD; 6 papers
- CSF2 (colony stimulating factor 2): score 0.32; CTD; 2 papers

Disease: Aplastic Anemia
UMLS: C0002874
